Organism: Danio rerio
Source: FishEnrichr library KEGG 2019
Set type: genes taking part in a curated pathway

Genes (120):
pik3cd, mrasb, pik3ca, jun, malt3, chuk, src, egr2b, plcg2, arhgef12a, calm2b, mrasa, pik3cb, ptgs2b, ikbkb, pak1, syk, itpr2, irf9, raf1b, bcl3, mapk13, ppp3ccb, akt2l, nfkb1,
hrasa, calm1b, mapk8b, prkcdb, mapk11, arhgef12b, plk3, zgc:153713, ppp3r1b, mapk12a, akt3a, il10, nras, ikbke, calml4a, cyld, il6, lsp1a, stat1a, mapk9, kras, akt3b, prkcda, itpr1b, ptpn11b,
il12a, ikbkg, ptpn11a, tnfa, zmp:0000001127, zgc:171775, calm1a, cyldl, il1b, relb, rhoac, rras2, raf1a, ksr1a, ppp3cca, calm2a, ppp3ca, nfkb2, nfatc4, cblb, nfatc2a, pik3r2, rhoab, casp8, mapk14b,
mapk1, rras, si:ch211-196h16.5, itpr3, malt1, egr3, pik3r3b, mapk3, akt2, mapkapk2a, il12ba, bcl10, hrasb, akt1, mapk14a, itpr1a, pik3r1, map3k14a, caspa, irf1b, mapk12b, nfkbiab, nfatc3a, mapk10, card9,
nfatc1, ppp3r1a, nfatc3b, casp10, calm3b, ppp3cb, pycard, zgc:55558, ptgs2a, malt2, nfkbiaa, calm3a, fcer1g, il17d, mdm2, stat1b, mapk8a, rhoaa, rhocb, rela

Gene list: C-type lectin receptor signaling pathway
